Life stage: 514 min post first-cleavage Ce
Species: Caenorhabditis elegans
Database: WormBase development annotations
Description: The time period encompassing the 514th minute post first cleavage at 20 Centigrade with respect to Sulston's lineage tree.
Identifier: WBls:0000625
Parent terms: is a occurrent; is a C. elegans life stage occurring during 2-fold embryo; part of 2-fold embryo Ce

Genes expressed at this stage: WBPaper00040986 (56):
alr-1, ama-1, attf-4, C25D7.10, C50F7.5, cdc-5L, ceh-16, ceh-21, ceh-41, ceh-43, ceh-6, cep-1, cnd-1, dhhc-10, die-1, dsl-1, egl-27, egl-5, elt-1, elt-6, eor-1, F21D5.9, fkh-4, gadr-1, ges-1,
glp-1, lin-26, lin-39, lsy-27, mab-5, madf-10, mnm-2, moe-3, myrf-2, nfyb-1, nhr-171, nhr-23, nhr-25, nhr-49, nhr-68, nhr-69, pal-1, pgp-3, pha-4, R144.3, rad-54.L2, rbm-26, saeg-2, sdz-28, sup-37,
swsn-7, tbx-8, tps-2, ttx-3, unc-130, zip-8
